Set: proton-transporting two-sector atpase complex assembly
Species: Homo sapiens
Database: Harmonizome dataset GO Biological Process Annotations
Description: The aggregation, arrangement and bonding together of a proton-transporting two-sector ATPase complex, a large protein complex that catalyzes the synthesis or hydrolysis of ATP by a rotational mechanism, coupled to the transport of protons across a membrane. (Gene Ontology, GO_0070071)
Link: http://amigo.geneontology.org/amigo/term/GO:0070071
Set type: biological process
Association: gene-biological process associations from curated gene annotations
Measurement: association by literature curation

Genes (9):
- ALDOB (aldolase, fructose-bisphosphate B)
- ATP6V0A1 (ATPase H+ transporting V0 subunit a1)
- ATP6V0A2 (ATPase H+ transporting V0 subunit a2)
- ATP6V0A4 (ATPase H+ transporting V0 subunit a4)
- ATPAF2 (ATP synthase mitochondrial F1 complex assembly factor 2)
- OXA1L (OXA1L mitochondrial inner membrane insertase)
- TCIRG1 (T cell immune regulator 1, ATPase H+ transporting V0 subunit a3)
- TMEM70 (transmembrane protein 70)
- VMA21 (vacuolar ATPase assembly factor VMA21)
